regulation of TORC2 signaling
Homo sapiens, Gene Ontology annotations

Any process that modulates the frequency, rate or extent of TORC2 signaling.

Identifier: GO:1903939
Synonyms: regulation of TORC2 signal transduction
Parent terms: is a regulation of TOR signaling
Regulates: regulates TORC2 signaling
Child terms with annotated genes: negative regulation of TORC2 signaling (3); positive regulation of TORC2 signaling (8)
Aspect: biological process
Evidence codes: IMP mutant phenotype; ISS sequence or structural similarity

Genes annotated directly (1):
- ARMH4 (armadillo like helical domain containing 4): involved in, ISS

Shown not to apply (1):
- PIH1D1 (PIH1 domain containing 1): involved in, IMP PMID:24036451

Further genes annotated to more specific terms (11):
- TBK1 (TANK binding kinase 1)
- DEPTOR (DEP domain containing MTOR interacting protein)
- USP9X (ubiquitin specific peptidase 9 X-linked)
- OTUD7B (OTU deubiquitinase 7B)
- AKT1 (AKT serine/threonine kinase 1)
- NCKAP1L (NCK associated protein 1 like)
- GSK3B (glycogen synthase kinase 3 beta)
- OTUD5 (OTU deubiquitinase 5)
- EP300 (EP300 lysine acetyltransferase)
- SIK3 (SIK family kinase 3)
- RPS6KB1 (ribosomal protein S6 kinase B1)
